Guide to Pharmacology Chemical Ligands of Receptors
Organism: Homo sapiens
Source: Harmonizome
Chemical ligand-receptor interactions curated by experts

## d(CH2)5[Tyr(Me)2 Arg8]VP
Genes: AVPR1A

## [125I]CCL4 (human)
Genes: CCR5

## [3H]BWA868C
Genes: PTGDR

## [D-Arg1 D-Phe5 D-Trp7 9 Leu11]substance P
Genes: GHSR

## d[Cha4]LVP
Genes: AVPR1A, AVPR1B, AVPR2, OXTR

## [3H]GBR12935
Genes: SLC6A3

## PD-135666
Genes: CCKBR

## [nLeu13 Glu14]motilin (human)
Genes: MLNR

## [3H]aldosterone
Genes: NR3C2

## Ac-Phe-Trp-Ala-His(τBZL)-Nip-Gly-Arg-NH2
Genes: BRS3

## compound 15 (Hay et al 2013)
Genes: BRD4

## [3H]nicotinic acid
Genes: HCAR2

## B-9430
Genes: BDKRB1, BDKRB2

## [125I]MK-678
Genes: SSTR2

## 3-hydroxy-3-methyl-6-phosphohexanoic acid
Genes: PMVK

## A-71915
Genes: NPR1

## [3H]rimonabant
Genes: CNR1, GPR55

## (3R 5S 6E)-7-[2-(4-fluorophenyl)-7-[(4-phenylphenyl)methyl]-4 5 6 7-tetrahydro-2H-indazol-3-yl]-3 5-dihydroxyhept-6-enoate
Genes: HMGCR

## [Tyr8]bradykinin
Genes: BDKRB2

## [11C]pyrilamine
Genes: HRH1

## [3H]clidinium
Genes: CHRM2

## SMP-797
Genes: ACAT1

## A-794278
Genes: GRM1

## [125I]Tyr-Ala-hexarelin
Genes: GHSR

## [3H]MRE 3008F20
Genes: ADORA3

## [125I]tertiapin Y1/K12/Q13
Genes: KCNJ1

## [3H]NPVF
Genes: NPFFR1

## [125I]neurotensin (human mouse rat)
Genes: NTSR1, NTSR2

## [3H]ancriviroc
Genes: CCR5

## galanin(D-Trp2) (pig)
Genes: GALR1, GALR2, GALR3

